Organism: Gallus gallus
Source: Gene Ontology annotations
Aspect: cellular component
Evidence codes: IBA biological aspect of ancestor; IEA electronic annotation

Genes annotated directly (4):
- PIK3CD (phosphatidylinositol-4,5-bisphosphate 3-kinase catalytic subunit delta): part of, IEA
- PIK3R1 (phosphoinositide-3-kinase regulatory subunit 1): part of, IBA; IEA
- PIK3R2 (phosphoinositide-3-kinase regulatory subunit 2): part of, IBA; IEA
- PIK3R3 (phosphoinositide-3-kinase regulatory subunit 3): part of, IBA

GO term: phosphatidylinositol 3-kinase complex, class IA
A class I phosphatidylinositol 3-kinase complex that possesses 1-phosphatidylinositol-4-phosphate 3-kinase activity; comprises a catalytic class IA phosphoinositide 3-kinase (PI3K) subunit and an associated SH2 domain-containing regulatory subunit that is a member of a family of related proteins often called p85 proteins. Through the interaction with the SH2-containing adaptor subunits, Class IA PI3K catalytic subunits are linked to tyrosine kinase signaling pathways.
Identifier: GO:0005943
Synonyms: 1-phosphatidylinositol-4-phosphate 3-kinase, class IA complex; 1-phosphatidylinositol-4-phosphate kinase, class IA complex; class IA PI3K complex; phosphoinositide 3-kinase complex, class IA
Parent terms: is a phosphatidylinositol 3-kinase complex, class I
